Organism: Homo sapiens
Source: GTRD 20.06 (part 4 of 8)
Method: at least one ChIP-seq meta-cluster of the factor in the promoter, -1000 to +100 bp from the transcription start site

Bound genes, continued:
EFNA3, AL158163.1, COX7A1, ANKRD13B, ENSG00000276418, MAP3K9, ENSG00000254119, ZNF500, LGALS3BP, PDE2A, TARS3, H2BC11, CACNA1B, ENSG00000259424, C4orf36, HCG25, ENSG00000260608, AKNA, ENSG00000225940, CRB1, LOC105373974, BEST1, YBX1, TXLNGY, FAM20B,
PPIEL, SAV1, MIR150, C2CD2L, PEX11B, CNTN1, TMED5, HEPACAM, AC004148.1, CCDC43, AP001469.3, GPR183, CDV3, PGAP4, SNAP29, DCAKD, PRPF38A, GPR63, RNF38, METTL18, AMZ2P1, ENSG00000230530, ENSG00000279407, ZNF764, RBIS,
MIR765, CREBBP, CFAP221, C11orf98P3, HINT2, ADRA2A, GOLM1, NCKAP5, WASHC2C, LRRC4C, DHDDS, CDK2, DMTN, HERC2P2, ENSG00000226853, XPNPEP1, SELENOO, PRKAA1, ZNF827, ENSG00000278934, SPACA5, EBI3, ZBTB20-AS4, GLTC1, AC011747.2,
PDE4A, ENSG00000226212, AC005837.4, INPP5F, RAVER2, ENSG00000279069, GFER, LPCAT1, RHPN1, SH3GL2, GALK1, ACTG1, ENAH, PPFIA2, ARHGDIB, PLAC9, ENSG00000249898, RNA5SP268, NUTM2A-AS1, MAMDC2-AS1, ENSG00000262099, DENRP4, WDR35, ENSG00000258384, TTLL3,
ENSG00000224235, NT5C3A, NTF4, DDRGK1, GNB4, BICC1, SLC15A2, PCNX3, GTF2I-AS1, ZNF527, LOC124900516, ENSG00000260493, ZNF284, MED15, CFAP251, NRROS, IL6R, DMD, GTF2IRD1P1, AC091133.3, BICRA-AS2, MELTF-AS1, LCN15, CLDND1, AC135050.6,
RPL39, DHCR7, PSMD14, ENSG00000267557, PMS2P3, CRABP2, AC016747.3, ENSG00000253395, ZNF276, AC004817.2, CLUH, QARS1, POLG-DT, INO80B-WBP1, ENSG00000249738, ALG8, AC010632.1, ZNF517, MYCL, TNFRSF10B, TOR1A, TSPAN13, TMEM117, OTUD4, FXYD3,
ATN1, PPP1R3B, DSP, DVL2, ATP5MF, SLC10A4, HTT, ARSG, HSPA13, SLA2, CWC22, AC125257.2, CHAF1A, MIR6882, LINC00839, TOMM6, HPD, FLRT1, HOMEZ, LRRC43, TRAJ54, SNAPC2, TMEM65, TRAK2, WFDC6,
LAMA4, ENSG00000213250, ENSG00000272677, AC007923.4, RPS29, AC005546.1, MAIP1, CBX3P2, ICMT-DT, RPSAP18, ENSG00000273179, SMPD4, H4C13, POLR2L, MBNL2, LINC00173, AC005304.3, TFE3, RN7SL470P, MIR3161, SNX14, CDC45, TDRD3, RNF24, ACTL8,
CILK1, TUBB6, SLC4A4, DHRS11, DNAAF5, AC091045.1, PLEKHA5, DYNLT2B, CHDH, TGILR, RN7SL399P, AC127537.1, ENSG00000280422, MST1, NCOA3, CIRBP-AS1, PRMT5, ENSG00000235042, LINC02458, ENPP2, ENSG00000214369, EEF1A1, P3H1, PLA2G12B, ZNF674,
LINC01109, ZFAND2A, STMP1, TSPYL1, CCDC51, KLK10, ENSG00000279137, ENSG00000259700, RAP1B, ENSG00000227313, AC008897.3, TCEA2, ORMDL3, ENSG00000273674, ENSG00000253390, CIBAR1, ENSG00000279257, LINC00229, CYB561A3, GTF2IP12, AC008083.2, LRRC61, SOX17, CAPN1, EIF2AK2,
AC025154.1, ZBTB22, LINC00543, ZNF670-ZNF695, AMER1, METTL3, FLJ46284, AC010198.1, CCDC198, MTRES1, UBN1, BRD8, ZNF587, LTA4H, PRKCH, SH3BGRL, DHRS3, PCBP2-OT1, ATG9A, ENO2, ANKRA2, MYOM2, BTG1, RP2, FRS3,
ENSG00000241112, ENSG00000272438, CACNA2D2, PRPF38B, TSPAN3, SRPK2, ACER3, SHOC2, WDR5, ENSG00000235308, SELENOP, ENSG00000267532, SGSM2, RNU6-172P, FXYD2, ZNF595, ENSG00000268870, EXT1, DNMT3A, CARF, VCP, CDNF, ENSG00000233891, ETFB, LINC00682,
SLC38A9, ADAMTS20, BRD7, POLQ, BAK1, ENSG00000234457, AP001025.1, BMI1, ENSG00000249852, LCA5L, RUNDC3B, CBR3-AS1, KCNJ8, ENSG00000268750, MYL11, NKIRAS1, ENSG00000273269, ENSG00000282199, SPATA6, AF111169.2, IFT38, PLCH1, MOSPD2, PPAN, RAB11B-AS1,
ENSG00000259130, COX6CP7, ATOH8, RNU6-1314P, KCNJ10, ZNF271P, TNIP1, HSPA6, SPIN2B, ENSG00000272192, CHD7, ZNF3, ENSG00000225652, SNRPD3, PRELID3A, TRIM80P, EPB41L5, PRPF31, NR4A1AS, MTIF2, DYNLT4, KTI12, SLC9B2, TXNDC12, PCGF3,
DRC4, BCO1, FH, PLA2G4E-AS1, CITED2, RPS14, LOC124901449, SNRPA1, MTCO1P15, MIR6826, CHPT1, FUS, HAUS1, EID2B, MIR2113HG, YOD1, CTNNBL1, BMPR1B, ZNF594, DGAT2L6, ST3GAL6, ZFYVE1, PRPF3, FAM174C, TSLIG2,
AL683887.1, COQ7-DT, LOC124903956, ENSG00000223635, PDCL, AGPAT3, LSM1, CREB3L1, ENSG00000141979, NCAPG, NOD1, MIR2278, COMMD3, MTR, DLX1, RAPGEF6, ITGA1, ASTILCS, PEX11G, ZNF83, AC079336.1, TRMT6, TRIM64FP, ENSG00000237490, ENSG00000266416,
ENSG00000280161, ABHD4, RASSF1, DMAP1, PIWIL2, ZMYND19, BTF3L4, IKBKE, BEGAIN, ENSG00000224167, FBXW11, PPEF2, ABCC5-AS1, LINC01336, ENSG00000237552, PLPP7, ENSG00000255452, TCF3, RPS10-NUDT3, RUFY3, GPM6A, ENSG00000254699, DDX55, ENSG00000268643, UTP25,
ENSG00000261582, CCDC86P2, SLC39A11, TTC33, ENSG00000215464, HHIP-AS1, ENSG00000214189, PRKCE, ZC3H11A, ENSG00000234283, RUNX1T1, DENR, PSMB6, RASL11B, IMMT, AC068473.5, KLF3, PHKG1, USP25, LHFPL5, TMEM230, AL392046.1, ENSG00000249776, RPL9P11, ENSG00000170919,
FAM149B1, AL161729.2, MGARP, RPL22L1, DYNLL2-DT, SPATA24, APMAP, MIPOL1, PSMG2, ENSG00000257767, PELI1, AC105020.2, CNTNAP2, SNORD45B, DDX21, LINC01915, ZNF213-AS1, ENSG00000214455, MROH1, LINC02569, LZTR1, FMO5, SNORA65, ZMIZ1, GRAP2,
AC051619.8, RNA5SP129, GNA13, RETREG2, PATL1-DT, HCN3, FLRT3, ZNF175, NDUFV1, S100A5, WIPF2, TTC7A, TRIM16, ATXN7, AKAP10, TPCN1, FBXO5, ENSG00000280129, TSPAN14, CDK6-AS1, ENSG00000265907, LINC01115, BRPF3, CADM1, THRB,
COPE, ANKRD9, CYP2U1, KLHDC8A, FEZF2, MTCH1, IFITM3, LMO7, NHSL2, UNG, VTCN1, KPNA5, IL5RA, LINC03011, RASD1, UBLCP1, RNU2-29P, METTL25, MRO, EPS15L1, RWDD3, BLOC1S6, FUCA2, ENSG00000235351, ENSG00000203804,
C1orf105, MIR548AL, EPC1-AS1, POLE4, EFNA1, ARR3, OTOA, LINC02893, CDH11, ENSG00000248491, SMIM10L2A, ENSG00000279430, SLC41A2, ENSG00000229291, ENSG00000265794, UFD1, PMPCA, PFN2, AP5Z1, UNKL-AS1, RPL7AP26, ENSG00000277524, EPHA7, ENSG00000233723, Vault-3,
FAM66C, LINC01410, SORD, ENSG00000277913, AL354836.1, CLK1, WDR25, CCSER1, MYO1A, POFUT2, POFUT3, ENSG00000223562, LINC02275, ENSG00000269307, ABCA10, OTUD5, LEPROT, FOXN4, ENSG00000260735, RAD51, TMEM107, H3P43, MAP4K2, AL031963.1, MIR4283-2,
ENSG00000240163, SLC22A11, ENSG00000251186, PELP1, ADAM28, MPV17L, RPS19BP1, ENSG00000264659, IFNGR2, RNF114, COQ8A, ABCA3, SMARCA4, IGF1, CFAP92, PLK2, RNF103, RPL34P20, WARS2-AS1, GARS1P1, MELTF, ELSPBP1, SRRT, SPRY1, TPM3,
ENSG00000177770, AC106037.3, ENSG00000260729, EMC2, ENSG00000231304, DENND2C, SLC2A8, CCDC85A, HSD17B6, MOSPD1, SNHG11, UBE2V1, HDAC2, ENSG00000260404, DENND1A, ENSG00000225407, PPFIBP1, ESRRG, GXYLT2, CPA6, ANKRD35, PUM1, AC007292.2, OSCP1, THEMIS2,
MIR4669, LONP2, ENSG00000272146, LOC124900537, LINC02271, BIRC6, ENSG00000274154, GUCY1A2, STK16, ST7-AS2, ARHGAP28, SNORD88A, STAT4, TMEM74, BACH2, PHF6, TMTC3, SLC22A4, ENSG00000206828, PSMD1, DCAF4, EFNB2, ENPP5, MGME1, ENSG00000181135,
AL359232.1, ENSG00000251537, BMP8B, OCRL, ALDH9A1, KIAA1328, FKBPL, LOXL3, TNNI1, AL390254.1, MRPL33, ACADSB, AL355303.1, TLE5, MATN1-AS1, MPC2, ENSG00000228242, MIR7845, VASH1, SCN3B, AC026471.4, AK4, NUP50, AL136295.2, ZFPL1,
WDR6, RBFADN, GTF2E2, PTCH2, ARSK, GABRA2, CFAP144, ZNF559, BACC1, BEX5, GBX1, AIRIM, AC009309.1, NDRG4, MEGF9, AC023509.3, CXorf65, ENSG00000249330, SLC2A4, AC073046.1, PAICS, PRRT4, CLOCK, ATG4A, CDC14B,
MMRN2, PRKAR2A-AS1, PSMB5, DNAAF3-AS1, SV2C, SRCIN1, PSMC2, CAPRIN2, LINC02356, MAP7-AS1, CROCC, LOC124900554, ENSG00000251439, FAM13A, DEMA1, MAPKBP1, TM7SF3, SMC3, AP001267.4, TMEM39A, MOB1A, AC084125.4, ARHGAP31, BCL2L12, PLP2,
PPP4C, CALM1, AC068389.2, MMS22L, ICA1, CUEDC1, GJA1, DPY30, AC018953.1, ZFP14, AL596442.2, DCTN4, MSH5, PYCR2, MT-TA, AC079447.1, DOCK6, ZYX, HNRNPH2, AC005920.4, PEX5, ENSG00000273015, AC104187.1, TIPRL, SRD5A3,
PDE1A, CCDC86-AS1, MARCHF10, RN7SKP160, PTPRZ1, MIER1, DUBR, AKT1, RAD21L1, ENSG00000232104, ARPIN-AP3S2, CDK19, ENSG00000226875, PDIA6, NR2F6, IMPDH2, LINC00471, TFB1M, ZNG1B, JPH1, RNU6-285P, AC108482.1, ODAD4, C8orf74, LGALS3,
CRTC3, CDC42BPB, POU6F2, RSRC2, LOC389199, AC004702.1, TTR, ENSG00000229609, TTC6, SLC2A1-DT, AIF1L, PPM1B, AC012306.2, GPC3, USP9X, RGS12, MYCN, CAMK2G, DERL3, METTL17, ENSG00000264772, GSEC, RUMY1, SNORA69, PRKCZ,
ST6GAL1, NOP56, C22orf39, DNAJB4, SETMAR, COG4, ZNF239, ENSG00000258256, GOLGA4, STX5, GRHL1, PCBD1, AC006146.1, RCC2, AC020661.2, UBE2Q2, LINC01224, ERCC8, LASP1, LINC01315, BBC3, SGF29, NOS3, LMF1-AS1, RNA5SP125,
ENSG00000255541, AC067930.1, AL928654.2, TNS1, AKT3, ITGB3, LRIG2-DT, ABCA1, ZDHHC4, ENSG00000270441, TRIOBP, ENSG00000249245, ETNK1, ENSG00000279632, UBE2D2, DNAI7, CYB5A, PIK3R1, AC135048.3, PLA2G4C-AS1, LRRC8A, FPGS, ENSG00000253258, ENSG00000280734, INO80B,
SVBP, AC034198.2, SNORD62A, ZRANB3, ADAMTS14, RTBDN, ENSG00000270842, ALAD, PCGF6, ZFYVE19, SIX3, ENSG00000258010, ANKRD28, ZNF775-AS1, CPA1, ENSG00000279425, CFAP418, ENSG00000234789, PPA1, RAPGEF2, AC008708.1, STAT2, LTAP1, GCFC2, ZNF776,
AC105343.1, ITCH, SERTAD3, OGDHL, IL12A-AS1, ZNF213, ZMAT4, ENSG00000238123, RN7SKP80, ACP2, ZC4H2, EIF4H, MCL1, TAFA2, DCAF8-DT, KMT5B, CENATAC, ENSG00000111671, DSCR9, ATF4, LARS1, MRPL27, ENSG00000260213, SMC4, MIR6815,
MOB3C, DRAP1, AC007996.1, RNU4ATAC, THOC7, ENSG00000259984, NR2E1, LIPT2, ARHGAP19, PARP10, FBXL20, ITGA2B, PRAG1, LENG9, EIF2AK1P1, MGRN1, MIA, AL139286.2, ZNF561-AS1, LINC02120, AC007347.1, MIR186, CSGALNACT1, CCDC150, CDKN3,
EML4, ACAN, LINC01547, ZNF718, CDCA7, BHLHE40-AS1, AC068790.2, PLEC, ABCA11P, AL592166.1, TYW1, ZNF510, ENSG00000228663, HTRA2, AKR7A2, CYP39A1, PDE7B, PLCZ1, RTN2, AF129075.2, ADCY1, AP002893.1, TPST1, PLAUR, CACNB3,
CES3, UBE2V2P4, APBA1, ENSG00000280893, LINC01470, RSPH1-DT, NR2F1-AS1, LOC101927377, PIF1, ENSG00000241767, SMU1, FYTTD1, LINC01053, FAM76B, TUBGCP4, SDR9C7, SCAND3-AS1, ENSG00000269755, FREM2, ENSG00000283201, AL356441.1, ENSG00000254536, ENSG00000214106, MRPL34, TVP23C,
ENSG00000271959, LINC00667, ENSG00000240793, Z97653.1, ENSG00000251604, AC093503.2, PIGX, ENSG00000271888, SNORA41B, CYB5R1, MITF, PXYLP1, LINC01164, AC012409.1, ISOC2, MIR6811, DRG1, ESCO2, GJD2-DT, TIFA, ENSG00000280010, FYRD1, FOSB, COPB2, MIR8081,
EXOC5, ENSG00000248275, STK17A, NPM1, RORB, SAMD8, COX7A2L, DENND6B, MORF4L1, PCMTD2, IDH3B, VPS29, SH3BP5L, KLF16, MT-TS2, ZFYVE28, POLR2K, DUSP4, GSTM3, EXOG, AC008083.3, NDUFA6, TNFAIP1, GRIN1, NENF,
LAMC3, PELI3, IMPACT, STRN, AC090206.1, EIF3A, AC069185.1, SIPA1L2, ENSG00000267120, MIS18A, NUDT17, SSBP4, TES, SYP, RN7SL461P, MIP, LINC02611, GPER1, KF459542.1, LHFPL4, CEP295, LDAH, SNORD32A, PIGN, LIN37,
SIGIRR, SCAI, AC108142.1, ADGRV1, SRPX2, SBSPON, SNORD36B, MIR4531, RN7SKP85, ENSG00000267475, DDX11, RPS6KC1, PRICKLE2-AS1, CENPV, ENSG00000277583, ENSG00000276229, AL031432.3, CBFB, ARID1B, ATP5MK, LOC100506235, ENSG00000227036, IL40, AL512625.2, DDIT3,
SURF4, AL357552.2, CYB5R5, ENSG00000163156, EDEM2, AL359792.1, DOP1A, SSPN, HERC5, EMX1, ENSG00000225063, FLVCR1-DT, RNA5SP221, ENSG00000267322, DAD1, PDE9A, TCTA, LINC02098, APOBEC3C, ENSG00000268744, HLX-AS1, ZNF486, PHTF1, SEMA6B, ENSG00000279744,
WWC1, AGK, RN7SKP11, KMT5A, NEIL2, ABCA4, SACK1E, CDH8, ENSG00000242073, BZW2, TEDC2, SLC45A2, ELAVL3, ENSG00000273106, ARL13B, TIMM10, CNKSR2, PRDX4, CEP63, NICN1, UCHL5, FBXO32, NET1, NR2F1, ZNF397,
NCBP3, AGO4, TESK2, INTU, FBXL12, SPAG17, AL031123.2, ENSG00000265099, KRT19, ENSG00000196433, GANAB, MED26, MRM1, PPIE, RN7SL600P, TBC1D30, ENO1, LOC124904880, AC017116.1, AC087521.1, WRAP53, MIR4307HG, SBNO1-AS1, SPRYD3, PPP3CB-AS1,
PRKAG2, RNF138, TMEM63C, ENSG00000238231, AC009570.1, RNF135, TGFB3, PER3, AC005339.1, ENSG00000279035, CCNO, LAMB2, DEPDC4, HSD17B11, SEC13, ELAC2, ENSG00000279569, ZNF69, ZNF816-ZNF321P, ENSG00000256632, GSS, DHODH, MIPEPP3, SPTB, TFDP2,
ENSG00000229020, OCA2, F3, AC008735.1, YTHDF2, NDRG3, RPS17, DDX60L, DNPEP-AS1, AC005779.2, AFG3L1P, TNKS2, MIR5708, BCKDHB, MPZL3, ATP13A1, MAU2, ZBTB48, SNORD116-4, RNU5D-1, TM9SF3, ZSWIM9, AL662844.4, KDSR-DT, ACOX2,
TRAPPC2B, AC004494.1, FAM88B, IWS1, RGS5, CKMT2-AS1, NAXE, ALDH1L2, POLR1B, SLC30A10, IGDCC4, ZNF416, RAB21, AC135050.4, SRP9, BAHCC1, ATP8B4, ZDHHC16, ZNF550, PXN, RNF213, PRKAR2B, METTL13, ORC5, AC130343.2,
AC144836.1, ADAT3, LINC01767, FAM135A, LOC105379311, RN7SL398P, AD000671.3, SRC, PARD6G-AS1, HEY1, GSN, TBC1D20, GAS2L3, ZNF16, JAKMIP1-DT, EPHX1, SYTL4, CFAP99, UPRT, ANO10, ZNF155, CHMP1B, TMEM38B, MKRN3, PCOLCE,
ZNF767P, MIR3128, ENSG00000250603, EAF2, USP4, INTS4, CDK11A, BRAT1, FNBP1, H2AC11, TASOR, GYPB, TMEM51, PDXP-DT, SLC16A6, RABIF, IK, LINC01291, SVIP, ENSG00000256591, TMBIM4, H2BC13, AC007953.1, OSGEP, FKBP3,
AC026954.3, AC233992.3, TAF3, S100A2, AC009269.3, AC007216.2, ZBTB49, PTPN14, MARK3, GMPPA, BAIAP2, MBL1P, FSTL4, DNAI1, TSPYL6, PLEKHH1, NUAK1, CHERP, RNA5SP108, ENSG00000241947, APC, SEPTIN4, AC011815.1, PRAF2, NEURL1B,
HSF5, FGF8, CDK11B, AL049648.1, TNKS, SULT2B1, RIMKLB, SEMA6C, KMT2E, LOC283683, USP51, FNBP4, MORC1, AP003550.1, LINC02949, MFHAS1, MCM2, ADCK2, ENSG00000186184, AL008721.2, FERRY3, RABGAP1L, FLNB, LOC124903883, TMEM223,
XK, AC093074.1, AC126323.3, FDX2, AC005606.2, CIAO3, TRAPPC1, LINC00898, RPL7AP57, TTLL6, ENSG00000283196, MDK, MIR4716, ENSG00000258881, BRWD3, PARD6G, UBR7, MED14, ENSG00000265008, ENSG00000255968, AC007879.3, RPUSD1, MRPL51, GRIK4, ANTKMT,
RDH11, LSM7, POLD2, SLF1, BEND5, RPRD1B, MIR4470, AC118344.1, RNU11, AL358613.2, NARF-AS2, RPL26L1, RPS15A, PELP1-DT, KLHL2, MIR545, ADRA1D, JOSD2, MTA1, AC026620.1, IQGAP3, DEUP1, AC012313.7, PHF23, MTREX,
ENSG00000224795, EP300-AS1, TGM5, PSMC3, AC011815.2, TERB1, MIR3659HG, LINC03034, HSF2, CDH26, CMPK1P2, AC090617.1, ENSG00000249421, HMGN1P19, CSRNP3, RAB1B, CCDC93, MIR6129, XKR7, ENSG00000229386, SLC17A5, GRHL2-DT, YIPF7, MYL5, CD22,
ENSG00000186047, MTSS1, CENPB, DGAT2, HELQ, KRT8P12, ENSG00000279254, TTC14-DT, AC243967.3, SNAPC5, COPS5, PTPN22, ACAT2, RP9, TCN2, AC112493.1, GTF2H5, SFMBT1, UBE2E1, C1orf35, RBM41, PCNX4, ENSG00000268163, TIRAP, GPR108,
LOC124906339, LSP1P4, DVL1, RFXANK, ENSG00000259238, ENSG00000280233, ERCC6L2, PDPR, DCTN6, NFU1, CALR3, ZNF771, PHGDH, STRN3, ERICH1, AL162386.2, AGBL2, ENSG00000253677, TXNDC9, PDZD9, COMMD1, TP53I11, RABGGTB, TMEM219, ACTA2,
LOC105371083, LMO1, ENSG00000253653, CISD1, BX546450.1, ANK2-AS1, UTP20, ADISSP, MCM10, ZNF501, WDR31, TAPT1, MTND1P36, ZNF727, AC078846.1, DDHD2, ENSG00000280265, PPT2, AC123768.2, LOC102723544, ASPH, ENSG00000259929, RPL17P1, CASP8AP2, BUB1,
NQO2, FXR1, CEMIP, ENSG00000249410, LTBR, MEMO1P4, RNU6-1233P, SUCLG2, EEF2K, ISG20, RNU6-9, ENSG00000232354, IFT57, TMEM25, ENSG00000268983, AL109976.1, CD47, LOC124904403, PRECSIT, ENSG00000250508, ARL6IP1, SPECC1L-ADORA2A, LHB, AL139124.1, CDK12,
ENSG00000242242, RBFOX2, ANKRD18B, CARS1, AC008737.3, TSPAN4, ENSG00000235629, SEC1P, NAP1L3, ENSG00000212961, TMEM242, HDAC4-AS1, AC093620.1, AL162311.3, SRSF6, LRIG3, GTF2B, SNORA31, YAP1-DT, TMEM192, DNAJC24, EFNA5, SMCO4, ENSG00000270177, AC020891.1,
GCA, ZSCAN12, TIGAR, DTYMK, ENSG00000281808, DIAPH1-AS1, AF111169.3, HAUS5, GEMIN7, CYP19A1, LINC03053, ZNF567, ADAM9, INO80E, EAPP, ZFHX4-AS1, ALG1L10P, LRATD2, PMVK, HBG2, ITGB1BP2, ST6GALNAC6, PDLIM3, NRBP2, NKAP,
MAGT1, PFDN5, PODXL2, CABLES1, ENSG00000223799, CARD8-AS1, PLEKHA4, ENSG00000253633, EGLN3, EXTL3, DHRS4-AS1, FKTN-AS1, ARHGAP44, KLHL22, CD81-AS1, IRAG2, LINC01686, ILF3, HS2ST1, RAB6A, MAP6, PDGFB, RNA5SP474, TPM4, ENSG00000233797,
SFT2D3, ZNHIT6, RNU6-395P, YWHAG, SNRPN, SELENOS, AL365436.2, ERLEC1, AP4S1, LINC00853, ENSG00000256346, SAMSN1-AS1, MAPK3, CCDC3, ATP2A3, CACNA1A, AC087623.3, PSMC1, ATP2B4, RCAN3, ADGRF4, ADD1, TMBIM1, ENSG00000260774, ACOT2,
NLGN1, REELD1, ISG20L2, SLC30A6-DT, IFT70B, ANKHD1, CBX4, GTPBP3, ENKD1, ABCC5, LACTB2-AS1, CCNO-DT, ZNF426-DT, PHF12, RPS18P3, RN7SL771P, KBTBD8, LINC01495, APOL3, SMIM30, TEAD4, TAOK3, RAPH1, LOC105370887, DDX5,
MIRLET7IHG, AL157904.1, SNORD18C, HIBCH, PAX8-AS1, CAPZA1, COQ7, DTX3, SNORD58B, SMG1P7, AC104662.2, LINC01572, KIF20A, WDR13, PTGES3, AP2B1, ZBTB4, SDK1, PLA2G12A, ENSG00000197943, RPS28, CNKSR1, ENSG00000267282, KLHL32, AC022098.4,
TRPV3, TRGV9, PPP4R2, CCNE1, PSKH1, GLUD1P2, DGCR6L, NBR2, CCT7, RRP7BP, NPAS3, REEP1, CD300LG, AL645924.1, RNU6-323P, ARHGEF25, ENSG00000259242, SNORD6, POLH, ENSG00000213904, ENSG00000236411, AL161640.1, ARHGAP17, ERO1A, ENSG00000277040,
ENSG00000273025, FZD10-AS1, MACROH2A1, ENSG00000228015, TSTD3, SNX9, ULBP2, ENSG00000254732, ENSG00000177822, BFSP1, AL354984.2, IRAK2, SNED1, SSBP3-AS1, GMNC, AC011468.5, NEMF, PHF5AP4, ZBTB40, DNAAF4, MLST8, ITGAX, FRMD6-AS1, FRY, TBC1D19,
IGF2BP3, ZFP2, LCLAT1, MB21D2, AC010980.1, TM6SF2, ENSG00000234535, USP20, AL359258.2, ZNF232, ENSG00000262831, COBLL1, ADGRG7, SCFD1, ENSG00000233108, B4GALNT1, GABARAP, NAPA, PDIA3, AGAP2-AS1, HASPIN, ZNF580, FERMT2, IFNLR1, MARCHF2,
VPS25, C16orf95, DYRK4, ENSG00000273155, SLC4A1AP, ENSG00000260274, PPP2CB, NPPA-AS1, CHD2, AP001999.1, C11orf91, EEF2KMT, SNORA1, ARHGAP45, AL133396.2, TAPBP, PARP4, THUMPD3, EBF1, SPI1, NSUN5, BMAL1, AC022154.1, MT-CYB, HSF2BP,
TRIM51G, SPAG9, GPNMB, ZNF511, TULP1, MIR33B, AK7, PPAN-P2RY11, LAMC1, SDCBP, RNU1-39P, LINC00685, FCER1G, DSE, GRPEL2, MIR200CHG, LOC105376892, ENSG00000279602, CCNG2, RBM8A, DNAJB11, RPS6KA1, LETM2, WNT1, BLOC1S4,
ENSG00000258790, TSR1, AC116036.2, ENSG00000267426, EIF1AD, TEX22, NECAP1, CANT1, H1-5, DTX2, PHF21B, FIG4, ENSG00000270136, FRMD3, MIR548L, C8orf88, MDC1, MIR4530, ATP8A1, TBC1D4, LBX2, MBD5, LIMD2, CFAP65, DNAJC16,
SYT5, ENSG00000206417, AC012358.3, EIF4E2P1, ZNF333, ENSG00000228801, ITM2C, STARD9, HIVEP3, ZMYND10, APOBEC3B, CCSER2, LOC105372738, TMEM176A, PKDCC, NLN, LINC02361, ACAP3, TUBB8, ZNF749, TAT-AS1, RB1, RAB3IP-DT, ENSG00000227177, LRRC24,
WHR1, URGCP, PCDHB2, MRTO4, ARL6IP6, SNORA80E, MIR4458HG, RUSC1-AS1, TMEM72, FBN2, ATE1, USP30, ENSG00000225933, POLR2B, FAM187A, ENSG00000259425, MMP13, MIR3160-2, RNU1-38P, FANCB, RALA, PNLIPRP1, LINC02391, KRABD3, PDCD6IPP2,
TMEM47, DLGAP1, ENSG00000270024, TUBGCP3, AC011374.1, ZBTB8A, LINC02288, NCAPD3, ENSG00000223012, HMGN1P32, PRPF6, LOC124906892, LRP12, COG5, SKP2, EARS2, ENSG00000255085, ZCCHC12, CTNND1, PCMT1, FAM89B, LINC00472, FZR1, ENSG00000151611, AC100835.1,
AQP3, BMP4, DICER1, SLIRP-OT1, MIR4664, TIPE1, EFCAB6-DT, ENSG00000260170, AP003717.1, SNRNP27, THOC3, GADD45G, PDGFA-DT, ZCCHC8, EI24, ALDH3A2, PDGFD, DDA1, DCTN6-DT, LAD1, RAC1, RPL10, ZNF225, CTU2, MOB3A,
MON2, UBE2I, USP36, ENSG00000279841, PIK3C2A, ZFPM1, AL133343.1, STXBP2, LEPROTL1, ZCWPW2, NAT10, TMEM109-DT, NUP133, AMD1, NEMP2-DT, MEST, BLTP3B-DT, BOLA3-DT, LINC02985, APBB3, FER, SCAT2, ATP5IF1, LINC01902, RCN3,
ENSG00000272980, AP001486.2, SLC41A3, GTF2H2C, ENSG00000270332, ENSG00000223398, ENSG00000266575, APBA2, ENSG00000266978, TMEM35B, AC104985.2, ENSG00000234274, THRAP3, AC026770.1, EPB41L1, SPRYD7, AC122707.1, ATP10D, ENSG00000248015, GALNT13, DPH5-DT, ENSG00000255339, AC020915.1, ENSG00000283151, TEAD3,
C12orf75, PFKL, ITGAE, KRT18, GAREM2, COPS8-DT, CCDC183-AS1, NDEL1, JAKMIP2-AS1, RAB26, FBLL1, LHX2, NFXL1, ARPC3, LINC01586, FASTKD5, IL16, PLPPR3, ELOA, STXBP4, SNHG15, SLC75A1, PTPRJ, MIR3178, ADPRM,
NTN4, RPGR, HOXB2, ZNF787, CFAP47, FRAT2, ENSG00000225832, KLF6, BIRC3, ARPC4-TTLL3, AL049812.2, HDGFL2, ZHX3, RAB11FIP4, ELL, PDE6H, H2BC15, SERINC2, RAD9B, MTMR14, GZMM, GAPLINC, RNU1-148P, AC040977.1, UBE2W,
UBE4A, PAFAH2, CCDC9B, BAZ1B, AC010336.1, ITSN1, BNIPL, SPOUT1, TMEM171, CHCT1, INO80D, TCEAL9, RGP1, ENSG00000283403, GPKOW, ENSG00000215049, CNOT6L, MIR5696, NXNL2, HSPB9, OLIG2, CORIN-AS1, MIR3180-5, MIR4674, ENSG00000261617,
RN7SL774P, MPG, TROAP, RAB18, EMG1-1, MIRLET7D, DTNB, GGN, WDR44, ZNF335, ZNF160, PDCD1, ENSG00000277035, KLHL42, SPINT2, CKS1B, SLMAP, GMPS, RNVU1-26, ZCCHC17, AC107081.2, RN7SKP287, TMCO2, VPS37D, BHLHE40,
ZBTB18, ATP2C1, MARK4, SLC35E3, TMEM68, RPL32P23, AC026726.1, AC083836.1, ENSG00000270604, RN7SL831P, SMPDL3B, TRMT1, SNORA75, CDH20, ENSG00000228721, HDIP1, UBA6, RTN4RL1, PLEKHA8P1, MUSK, LOC100288241, C1orf159, ZNF202, ENSG00000236519, NDUFAB1,
LEF1, EFCAB6, SNORD52, ANKRD62, KIF20B, NELFE, SMG1P1, LOC124902815, SLC22A31, TRAV10, SVIL, ANKS1A, ENSG00000276089, BAG6, PHB2, TBC1D32, ENSG00000269580, AL161756.1, PRELID2, ENSG00000248475, SLC17A6-DT, RPS19, ENSG00000228036, TBC1D22B, PABIR1,
PPT1, SOX7-AS1, KLC4, ENSG00000281676, B4GALNT3, AC015871.4, ENSG00000271849, VWA7, PPP2R3A, AGK-DT, MLC1, PHAF1, ZBTB7B, CORO1C, BZW1-AS1, CHEK2, LOC105376174, ENSG00000259315, PLCH2, SPTY2D1, BCL2L2, REL, CHPF2, AC132216.1, SEZ6L,
KEAP1, FAH, LINC01132, SNORD1B, CLMN, MRC2, ACAP2, CCDC106, PDE6D, UQCC6, ENSG00000249378, NHLRC2, ENSG00000234771, ENSG00000179038, PATL2, DHX37, LOC100128770, GPR3, PAK4, KCNB1, CYP26B1, AHRR, ZNF511-PRAP1, LOC105369167, ZNF18,
MT-TV, MMADHC-DT, KIF17, HCFC1R1, KCTD14, ARHGEF12, M6PR, METTL21EP, SYNE4, ENSG00000275069, MAP2K1, RTF1, LRRC46, RNPC3-DT, PGBD2, C1GALT1, USO1, CCDC66, NPTN-IT1, CFAP43, TEX41, RAB5A, PDE5A, METTL25B, GPALPP1,
INSYN2A, PIGG, DGKH, RBM4B, RPRM, RFX7, GEN1, ADGRF5, CDK10, SLC44A3-AS1, RHOBTB2-AS1, PIP4P2, ENSG00000249950, SLC2A13, C6orf118, MIR4515, AQP5-AS1, ENSG00000229299, SMG5, ENSG00000283117, CCDC42, MORC4, KDELR3, ZNF860, ENSG00000233871,
SLITRK3, KDM1B, CYP27C1, SLC11A2, ENSG00000259080, IL15, AC104123.1, MGMT, LUCAT1, MAP1A, ENSG00000229982, HSPA12A, ENSG00000233529, ENSG00000251171, ZNF26, CALB2, ENSG00000223768, RORA, SLC15A3, SLC30A9, PDXK, ENSG00000228393, MISP3, RNVU1-34, AEBP2,
P2RX3, RN7SL209P, ENSG00000234690, AK5, PNP, FXYD6, ENSG00000254635, ABCA5, NSG2, RNU6-1039P, ADSS2, SLC25A28, CFAP36, LINC00974, AQP11, ZNF684, LINC02210, UBA5, LOC105370047, RLIMP2, RACK1P3, HEATR1, PPP5C, ZGRF1, RN7SKP156,
SKI, PPIL6, CC2D2A, CBR1, ZSWIM1, ZNF528-AS1, CAPZB, RPL13, FBRS, SLC41A3-AS1, MSGN1, LOC388282, MAP3K20, CLPX, ILK, ENSG00000205464, PRRX2-AS1, CSF1R, CLCA4-AS1, ENSG00000282995, FP325332.1, MIR93, AC011442.1, RAB3C, DOK3,
PNMA1, ENSG00000259856, DEFB124, VARS1, ENSG00000216663, ENSG00000224850, ZMYND12, ENSG00000267314, SH3PXD2A, TPRA1, PAK3, CLCN2, AC055716.3, LGR6, GOT1-DT, AL354892.1, EXD2, TMEM128, STRIP2, SLC25A32, TSEN2, CEP135, SHISA9, HILPDA, ZNF146,
ENSG00000279565, ACBD4, RNF19B, ENSG00000279095, CACYBP, NAA50P2, MTF2, CCDC107, NT5E, ENSG00000215905, OXCT1, FRA10AC1, TTI2, KIF1C, ENSG00000260350, TFPT, TMEM238, AC126175.2, LOC101927572, TMEM200C, COMMD9, SASS6, AC068025.1, ZNF398, MBLAC1,
RPEL1, OR7E47P, ALKBH2, SORT1, LOC124900240, RNU6-1, ST3GAL5, LINC00870, SNORA7A, H1-4, PTPN23-DT, H2AC4, SLC12A5-AS1, FAM221B, PIGO, ZNF680, ZZZ3, EPHB1, LOC124904695, CP, PPP6C, AC117394.2, CDC123, ENSG00000212978, TUG1,
BLOC1S5-TXNDC5, AC074050.4, ZNF473CR, MAN1A1, DDX59-AS1, ENSG00000237004, RNU7-45P, SPRY4, ZFP1, AC097639.1, CHD1L, FGF7, TUBGCP5, GARS1, PAG1, TMEM231, NEK7, AC010907.2, ELOF1, SMPD4P1, FSCN3, AL162713.1, GRINA, ENSG00000270708, AC104534.1,
DCAF12, NDUFS7, ENSG00000178457, NCK2, SNRPB, CABIN1, SSC4D, AJM1, RTCB, ZNF813, MMUT, AL161772.1, DUT-AS1, AL133320.2, ABI2, PLP1, NT5C2, ZNF781, PRADC1, RNF157-AS1, KCNK1, ZSCAN26, KRABD1-AS1, RNU6-1079P, CEP192P1,
TXNDC16, AC108051.1, NIT2, SKIDA1, CPAP, AC011511.3, CALCOCO2, TOB2, MSH3, MLEC, ENSG00000226987, ZNF341, ZBED1, OARD1, MIR3621, GSG1, MRPS34, MOAP1, ADAMTSL1, H3C12, MSANTD2-AS1, ENSG00000272822, POLR3E, MAPK4, ACKR2,
RMI1, DPY19L3-DT, CMTR1, ASAP3, TLK1, LINC03051, LRRC8E, ARPC5L, TCF7L2, EFCAB11, SNORA36A, GEMIN4, ENSG00000237265, PMS2CL, ZSWIM6, PJA2, PXT1, ASB8, APOM, MYH3, CCDC25, REX1BD, LYSMD1, ZNF529, ENSG00000239351,
CZIB, AC009133.2, CHST7, HOOK1, KHDRBS2, ENSG00000280020, LINC00910, ENSG00000196826, DROSHA, AP5S1, NINJ1, TOMM5, RMRP, NPPC, SLC12A7, NDUFS6, ERN1, ROGDI, EEF1A2, UBE2H, DAZAP2, AP002812.2, MFN1, JDP2, PIK3CD,
NOP58, ITPR1, ZNF516-DT, THUMPD2, PSAP, BAIAP3, STING1, UBE2CP2, ADAM19, ASB15, GPRC5A, ENSG00000283619, MXRA7, EIF4B, TMBIM6, ITFG1, PTPN13, AFG3L2, C1GALT1C1, FASTKD1, AC026803.2, RN7SL2, SPIN4, HAS3, DCAF7,
ENSG00000229211, ENSG00000200741, NME4, ASB18, YPEL5, AC007283.1, RUFY1, ZNF268, ENSG00000154874, FAM161A, MYADM, COPS9, AC064836.3, DHX35, AC007298.1, ENSG00000255502, TARS2, DOLPP1, ENSG00000233246, TMEM41A, ELOC, FITM2, GIPC2, NDOR1, FKBP7,
RN7SKP199, UNCX, SETBP1-DT, ENSG00000225329, ZFP28, TOP6BL, NPSR1-AS1, SLC25A5, ZNF836, ENSG00000271853, ZNF668, PSMB7, SLC30A7, CCDC63, SPG11, AL136131.3, CD2BP2, AREL1, SLC35F6, RPL14, SMNDC1, ZBTB14, SLC7A5-AS1, TGFBI, ACTG1P25,
ENSG00000261420, ZNF641, ZKSCAN5, DHX32, TNFRSF13C, MAP3K2, ZNF81, TSPAN33, NDUFB10, DLL3, ENSG00000234421, IMP3, CMPK2, SH2B3, ENSG00000224486, LINC01569, PINK1, PSEN1, VPS8, KAZALD1-DT, MIR548AI, IGLV9-49, ZSCAN5A, FDFT1, ENSG00000279174,
FBXO7, ELK4, RNA5SP216, SLC6A12, RADX, PIBF1, CENPP, ENSG00000263370, MTND2P23, FARS2, ENSG00000179101, AMDHD2, IL6, NPC2, NPR3, ENSG00000249407, AC007223.1, MTLN, NEK5, HNRNPD, ENSG00000244560, RCL1, TNRC6C-AS1, RNU6-1184P, MC5R,
ENSG00000111780, ZFP36L2, PRRT2, ENSG00000273255, WASHC3, ENSG00000225760, CEBPA-DT, CDT1, B3GNT8, AF241728.1, LOC105375635, DSEL, AL135818.2, SFSWAP, MT-TW, GPD2, PSMD8, AP000892.3, SDHAF4, HAUS6, PCGF2, NME7, YARS2, XPC, ENSG00000248278,
ALDH7A1P1, H2BC12, EPC2, ENSG00000257379, ENSG00000274549, MIR22HG, SMIM14-DT, TRAJ60, MIR3918, SH2D5, PKP2, MIR1322, ENSG00000222210, AC067747.1, SLC9A7, WNT9B, RBBP4, NBEAL2, ABCA8, NEK10, ENSG00000281282, ZNF345, SUSD6, LRRN2, CEP192

Factor: NEUROD1 (neuronal differentiation 1)
